Organism: Homo sapiens
Source: DISEASES (Jensen lab), experiments channel; confidence from 1 to 5
Further genes annotated only to more specific terms: 2088

Genes annotated directly: confidence 1, TIGA (7):
AZU1, MISP, PABPC5, PALM, PLPPR3, PTBP1, SERPINA12

Genes annotated directly: confidence 2, TIGA (11):
- BRD2 (bromodomain containing 2)
- COL11A2 (collagen type XI alpha 2 chain)
- HLA-DOA (major histocompatibility complex, class II, DO alpha)
- HLA-DPA1 (major histocompatibility complex, class II, DP alpha 1)
- HLA-DPB1 (major histocompatibility complex, class II, DP beta 1)
- PPP4R4 (protein phosphatase 4 regulatory subunit 4)
- SERPINA1 (serpin family A member 1)
- SERPINA10 (serpin family A member 10)
- SERPINA11 (serpin family A member 11)
- SERPINA6 (serpin family A member 6)
- SERPINA9 (serpin family A member 9)

Term: autoimmune disease
An immune system disease that is an overactive immune response of the body against substances and tissues normally present in the body resulting from an abnormal functioning of the immune system that results in the production of antibodies or T cell directed against the host tissues.
Identifier: DOID:417
Synonyms: autoimmune diseases; autoimmune hypersensitivity disease; hypersensitivity reaction type II disease
Parent terms: is a immune system disease
Child terms with annotated genes: autoimmune disease of endocrine system (454); autoimmune disease of exocrine system (41); autoimmune disease of gastrointestinal tract (773); autoimmune disease of musculoskeletal system (1430); autoimmune disease of blood (6); autoimmune disease of cardiovascular system (65); membranous glomerulonephritis (94); IgA glomerulonephritis (122); autoimmune disease of the nervous system (35); Anti-Neutrophil Cytoplasmic Antibody-Associated Vasculitis (16)
